Regulator (lncRNA or gene): HOTAIRM1 (HOXA transcript antisense RNA, myeloid-specific 1)
Species: Homo sapiens
Database: LncTarD

Positively regulated targets (8):
- SP1 (Sp1 transcription factor): Glioblastoma, ceRNA(miR-137), cell proliferation(+);cell invasion(+); PMID 31876683
- PTEN (phosphatase and tensin homolog): Gastric cancer, ceRNA(miR-17-5p);PI3K signaling pathway;AKT signaling pathway, cell proliferation(-);cell migration(-);apoptosis process(+); Gastric cancer, ceRNA(miR-17-5p);PI3K signaling pathway;AKT signaling pathway, PI3K/AKT signaling pathway(-);cancer progression(-); PMID 30302796
- HOXA: Glioma, interact with protein, cell proliferation(+);; PMID 32180085
- HOXA1 (homeobox A1): Glioblastoma, histone modification, cell proliferation(+);cell migration(+);cell invasion(+);apoptosis process(-);cell growth(+); PMID 30376874
- TDG (thymine DNA glycosylase): Papillary thyroid carcinoma, ceRNA(miR-107), cell proliferation(-);cell invasion(-);cell migration(-); PMID 32269214
- ITGA4 (integrin subunit alpha 4): Acute promyelocytic leukemia, cell cycle(+); PMID 24824789
- ZEB2 (zinc finger E-box binding homeobox 2): Glioblastoma, ceRNA(miR-873-5p), cell proliferation(+);apoptosis process(-); PMID 31929367
- IRF4 (interferon regulatory factor 4): Allergic rhinitis, ceRNA(miR-148a-3p), cell differentiation(+); PMID 34929342

Negatively regulated targets (5):
- DLGAP1 (DLG associated protein 1): Head and neck cancer, ceRNA(miR-148a), tumor-suppressive function(+); PMID 29905017
- ITGAX (integrin subunit alpha X): Acute promyelocytic leukemia, cell cycle(+); PMID 24824789
- miR-125b: Leukemia, sponge, cell autophagy(+); PMID 27740626
- MIR106B (microRNA 106b): Leukemia, sponge, cell autophagy(+); PMID 27740626
- MIR20A (microRNA 20a): Leukemia, sponge, cell autophagy(+); PMID 27740626
